Gene set: regulation of tube size
Species: Homo sapiens
Database: Harmonizome dataset GO Biological Process Annotations 2015
Description: Ensuring that a tube is of the correct length and diameter. Tube size must be maintained not only during tube formation, but also throughout development and in some physiological processes. (Gene Ontology, GO_0035150)
Link: http://amigo.geneontology.org/amigo/term/GO:0035150
Set type: biological process

Genes (63):
EDNRA, ACTA2, HTR2A, ADRA1B, P2RX4, PIK3C2A, MKKS, GCLM, SLC6A4, HTR1B, HTR1D, ADRB3, CFTR, AGTR1, BBS2, EDN3, DRD5, FOXC2, NPPB, ADRA1A, ADRB1, AGT, GPX1, KEL, HTR2B,
MANF, NPPA, AVP, KCNJ8, BDKRB2, P2RX1, KNG1, RAP1GDS1, EDN1, ATG5, HTR7, SLC8A1, GCLC, AGTR2, CAV1, HTR1A, PLOD3, SOD2, WNT9B, TRPM4, FOXC1, ADRB2, EDN2, GCH1, NTS,
GJA5, ITGB1BP1, CALCA, EDNRB, ADRA1D, NPPC, APOE, HBB, SERPINF2, NOS3, ITGA1, NPR1, DRD1
